Organism: Rattus norvegicus
Source: Alliance of Genome Resources disease annotations
Evidence codes: IAGP association of genotype and phenotype; IDA direct assay; IEA electronic annotation; IEP expression pattern; IMP mutant phenotype

Associated genes (30):
- Ace (angiotensin I converting enzyme): implicated, IMP PMID:20229187 | marker, IEP PMID:20798958
- Akt1 (AKT serine/threonine kinase 1): implicated, IDA PMID:24498161
- Alg9 (ALG9, alpha-1,2-mannosyltransferase): implicated via orthology, IEA based on ALG9 (Hsa)
- Aqp1 (aquaporin 1): marker, IEP PMID:18988797
- Arl3 (ARF like GTPase 3): implicated via orthology, IEA based on Arl3 (Mmu)
- Bicc1 (BicC family RNA binding protein 1): implicated via orthology, IEA based on Bicc1 (Mmu)
- C3 (complement C3): marker via orthology, IEA based on C3 (Hsa)
- Cd14 (CD14 molecule): marker via orthology, IEA based on CD14 (Hsa)
- Cdc25a (cell division cycle 25A): marker, IEP PMID:22155366 | implicated, IMP PMID:22155366 | marker via orthology, IEA based on CDC25A (Hsa)
- Cftr (CF transmembrane conductance regulator): marker, IEP PMID:18988797
- Cyp4a1 (cytochrome P450, family 4, subfamily a, polypeptide 1): marker, IEP PMID:19129252
- Cyp4a2 (cytochrome P450, family 4, subfamily a, polypeptide 2): marker, IEP PMID:19129252
- Cyp4a3 (cytochrome P450, family 4, subfamily a, polypeptide 3): marker, IEP PMID:19129252
- Cyp4a8 (cytochrome P450, family 4, subfamily a, polypeptide 8): marker, IEP PMID:19129252
- Cys1 (cystin 1): implicated via orthology, IEA based on Cys1 (Mmu)
- Dzip1l (DAZ interacting zinc finger protein 1-like): implicated via orthology, IEA based on Dzip1l (Mmu)
- Eln (elastin): marker, IEP PMID:21478483
- Gpbar1 (G protein-coupled bile acid receptor 1): marker via orthology, IEA based on GPBAR1 (Hsa)
- Ift88 (intraflagellar transport 88): implicated via orthology, IEA based on Ift88 (Mmu)
- Mtor (mechanistic target of rapamycin kinase): implicated, IDA PMID:24498161
- Nek1 (NIMA-related kinase 1): implicated via orthology, IEA based on Nek1 (Mmu)
- Nek8 (NIMA-related kinase 8): implicated via orthology, IEA based on Nek8 (Mmu)
- Panx1 (Pannexin 1): marker, IEP PMID:31630543
- Pik3ca (phosphatidylinositol-4,5-bisphosphate 3-kinase, catalytic subunit alpha): marker, IEP PMID:24498161
- Pkd1 (polycystin 1, transient receptor potential channel interacting): implicated via orthology, IEA based on Pkd1 (Mmu)
- Pkhd1 (PKHD1 ciliary IPT domain containing fibrocystin/polyductin): implicated via orthology, IEA based on PKHD1 (Hsa); IEA based on Pkhd1 (Mmu) | implicated, IAGP PMID:11919560; IAGP (Pkhd1<pck>) PMID:11919560 | marker, IEP PMID:14983006
- Sclt1 (sodium channel and clathrin linker 1): implicated via orthology, IEA based on Sclt1 (Mmu)
- Slc4a2 (solute carrier family 4 member 2): marker, IEP PMID:18988797
- Tmem67 (transmembrane protein 67): implicated, IAGP PMID:11095650; IAGP (Tmem67<wpk>) PMID:15052665; IAGP (Tmem67<wpk>) PMID:11095650; 3 more
- Tsc1 (TSC complex subunit 1): implicated via orthology, IEA based on Tsc1 (Mmu)

Shown not to apply (1):
- Tmem67 : not implicated, IAGP PMID:11095650

Disease: autosomal recessive polycystic kidney disease
A polycystic kidney disease characterized by the presence of multiple cysts located in the kidney resulting from ciliopathy that disrupts the function of primary cilium, inherited in an autosomal recessive fashion.
Identifier: DOID:0110861
Synonyms: AR-PKD; ARPKD; autosomal recessive polycystic kidney; polycystic kidney disease, infantile, type I
Parent terms: is a autosomal recessive disease; is a polycystic kidney disease
Child terms with annotated genes: polycystic kidney disease 4 (1); polycystic kidney disease 5 (1)
